Organism: Homo sapiens
Source: Enrichr library GeneSigDB
Set type: gene signatures transcribed from tables of published papers
Resource: https://pubmed.ncbi.nlm.nih.gov/22110038/

Genes (188):
ABCB4, ABCB8, ABHD6, ABI3, AC005083.1, AC006116.2, AC007000.9, AC010326.3, AC068353.1, AC069281.1, AC073072.5, AC084018.1, AC090774.1, AC093642.1, AC146949.3, ADAMTS6, AL359846.1, ALOX5, ANGPTL6, ANKRD10, AP002907.1, APEX2, ARHGAP24, ARHGAP5, ARHGAP9,
ARID1B, ASB16-AS1, AUTS2, BANK1, BBS4, BCL11A, BEND5, BIN1, BLK, C12orf76, CAMK2G, CAPZA1, CCDC102A, CCDC50, CCR6, CD1C, CD1D, CD24P4, CD37, CD70, CELSR1, CERS4, CHD7, CLLU1, CNPY3,
CNR1, COL4A3, COQ8A, CSE1L, CXCR4, CYP2U1, DDAH2, DDX51, DEPDC5, DEXI, DMRTC1B, EFCAB13, FADS3, FCRL2, FCRL3, FMNL3, FOXE1, FUBP1, GALT, GGA2, GRAP, HDAC6, HEATR6, IGHM, IGHV5-78,
IL9R, INKA1, INPP5D, IPCEF1, JADE2, JAM3, KCNH3, KLHL20, KYAT1, LFNG, LRWD1, LTB, LTBP4, LY86, LYL1, LYN, MALT1, MAP3K1, MAP4K2, MARCKS, MAST4, MGAT5, MIR101-1, MIR142, MMP11,
MRNIP, MTAP, MYEF2, NAPSB, NCR3, NFKBID, NIBAN3, NIPSNAP3B, PARVG, PAWR, PAX5, PHB1, PHRF1, PIAS4, PKIG, PLD4, PLEC, PLEKHM1P1, PSD4, PWWP2B, QRSL1, RAB9B, RASGRP2, RASSF3, REL,
RILPL2, RIPOR1, RIPOR2, RP1-66N13.3, RP11-277L2.3, RP11-285F7.2, RP11-367J7.2, RP11-445F6.2, RP11-472B18.2, RP5-894A10.2, RRAS2, RRP12, RTN4IP1, RUBCNL, SAR1A, SAV1, SCAF4, SELENOH, SEMA7A, SESN3, SH2D3C, SHISAL2A, SIGLEC12, SINHCAF, SIPA1,
SKIL, SLC14A1, SLC27A6, SLC35G3, SMARCB1, SNN, SP110, SP140, SP140L, SPIB, STAT6, STRBP, STX7, SWAP70, TLR1, TLR10, TLR6, TMEM154, TMEM273, TMEM86B, TNFRSF10A, TNFSF9, TRAF3IP2, TRAF4, TRAF5,
TSPAN33, TTN, UBE2I, UTY, VPREB3, ZNF286A, ZNF395, ZNF587, ZNF589, ZNF607, ZNF75A, ZNF81, ZSCAN18

Gene set: 18974375-TableS5a
Study: PMID:18974375
